SH2B1
Homo sapiens, miEAA, miRTarBase mature

microRNAs (10):
- hsa-miR-1236-3p
- hsa-miR-3160-5p
- hsa-miR-361-3p
- hsa-miR-423-3p
- hsa-miR-4315
- hsa-miR-4497
- hsa-miR-484
- hsa-miR-6846-3p
- hsa-miR-6887-3p
- hsa-miR-877-3p
